# autosomal dominant intellectual developmental disorder 63 with macrocephaly

Organism: Homo sapiens
Source: Alliance of Genome Resources disease annotations
Evidence codes: IAGP association of genotype and phenotype

An autosomal dominant intellectual developmental disorder that has material basis in heterozygous mutation in the TRIO gene on chromosome 5p15.

Associated genes (1):
- TRIO (trio Rho guanine nucleotide exchange factor): implicated, IAGP

Identifier: DOID:0061036
Synonyms: autosomal dominant mental retardation 63 with macrocephaly; MRD63
Parent terms: is a autosomal dominant intellectual developmental disorder; is a Macrocephaly
